Organism: Mus musculus
Source: miEAA, KEGG mature

microRNAs (133):
mmu-miR-297b-5p, mmu-miR-26a-5p, mmu-miR-669a-5p, mmu-miR-1942, mmu-miR-691, mmu-miR-709, mmu-miR-675-3p, mmu-miR-669l-5p, mmu-miR-5121, mmu-miR-292a-5p, mmu-miR-582-5p, mmu-miR-1306-5p, mmu-miR-1946a, mmu-miR-3967, mmu-let-7f-5p, mmu-miR-218-5p, mmu-miR-324-3p, mmu-miR-669b-5p, mmu-miR-669f-3p, mmu-miR-1264-3p, mmu-miR-24-3p, mmu-miR-467g, mmu-miR-541-5p, mmu-miR-98-5p, mmu-let-7d-5p,
mmu-miR-9-5p, mmu-miR-298-5p, mmu-miR-466d-5p, mmu-miR-804, mmu-miR-466i-3p, mmu-miR-190a-5p, mmu-miR-883a-5p, mmu-miR-466e-5p, mmu-miR-3473c, mmu-miR-410-3p, mmu-miR-466f-3p, mmu-miR-466i-5p, mmu-miR-669c-3p, mmu-miR-3074-5p, mmu-miR-466p-5p, mmu-miR-1187, mmu-miR-1b-5p, mmu-miR-129-5p, mmu-miR-495-3p, mmu-miR-466b-3p, mmu-miR-1198-5p, mmu-miR-712-5p, mmu-miR-466c-3p, mmu-miR-377-3p, mmu-miR-124-3p,
mmu-miR-669p-5p, mmu-miR-3094-5p, mmu-miR-188-5p, mmu-miR-181a-5p, mmu-miR-1897-5p, mmu-miR-290a-5p, mmu-miR-3108-5p, mmu-miR-297c-5p, mmu-miR-374b-5p, mmu-miR-1967, mmu-miR-10b-5p, mmu-miR-466d-3p, mmu-miR-687, mmu-miR-1193-5p, mmu-miR-2136, mmu-miR-692, mmu-miR-3057-5p, mmu-miR-301b-3p, mmu-miR-369-3p, mmu-miR-19b-3p, mmu-miR-34b-5p, mmu-miR-764-5p, mmu-miR-8103, mmu-miR-3082-5p, mmu-miR-339-5p,
mmu-miR-467f, mmu-miR-875-3p, mmu-miR-466m-3p, mmu-miR-5104, mmu-miR-3097-5p, mmu-miR-344e-3p, mmu-miR-3071-5p, mmu-miR-882, mmu-miR-344d-3p, mmu-miR-297b-3p, mmu-miR-379-5p, mmu-miR-200a-3p, mmu-miR-686, mmu-miR-1839-5p, mmu-let-7g-5p, mmu-miR-1192, mmu-miR-511-3p, mmu-let-7c-5p, mmu-miR-15a-5p, mmu-miR-10a-5p, mmu-miR-466a-3p, mmu-miR-384-3p, mmu-miR-3473a, mmu-miR-3065-5p, mmu-miR-297a-5p,
mmu-miR-466a-5p, mmu-miR-207, mmu-let-7a-5p, mmu-miR-742-3p, mmu-miR-466k, mmu-miR-466n-3p, mmu-miR-185-5p, mmu-let-7e-5p, mmu-let-7b-5p, mmu-miR-489-3p, mmu-miR-3078-5p, mmu-miR-425-5p, mmu-miR-669m-3p, mmu-miR-466q, mmu-miR-3102-5p, mmu-miR-1961, mmu-miR-466o-3p, mmu-miR-212-3p, mmu-miR-362-3p, mmu-miR-30e-5p, mmu-miR-223-3p, mmu-miR-466p-3p, mmu-miR-141-3p, mmu-miR-466l-5p, mmu-let-7i-5p,
mmu-miR-329-3p, mmu-miR-669f-5p, mmu-miR-706, mmu-miR-694, mmu-miR-132-3p, mmu-miR-323-5p, mmu-miR-466e-3p, mmu-miR-7b-5p

microRNA set: Mineral absorption
